# ZNF562 (zinc finger protein 562)

Organism: Homo sapiens
Source: ChEA3 tissue library, circulatory
Content: genes co-expressed with the factor in samples of this tissue

Co-expressed genes (300):
C4BPB, ZNF445, CCDC125, AGO3, GADL1, UNC80, AL023806.1, CCDC30, AKR1B15, CTD-2311M21.2, OLA1P3, BMS1P1, ZNF347, RP11-9J18.1, ADCY2, IGFL4, RP11-124L9.2, CTD-2554C21.2, STK33, SHPRH, TIGD1, FGF13, AC008072.1, ZNF440, SMAD2,
ERVW-1, ASPA, DYNAP, ANKRD20A19P, ZNF37A, RP11-308D16.2, TTC34, RP11-484L7.2, CYB5R4, ZNF814, GLB1L3, FAM47E, ATXN3, PFN1P2, PDE6A, ZNF546, DELEC1, ACSBG1, RP11-455G16.1, KLRD1, RP11-646I6.3, CYB5R5, SPATA6L, ZNF670-ZNF695, ZNF708,
HELB, GOLGA2P5, B4GALNT2, ZNF431, TMC2, RP11-307A17.2, INO80D, ZNF529, GALR1, ABHD12B, LINC02898, RP11-226E21.4, CAPS2, MTRFR, ADH4, KCNB1, SERPINA10, POU5F2, ZNF37BP, PCDHA4, TAS2R30, LHFPL5, ACSM2A, EPPIN, CDKL5,
NXNL2, ZNF154, KANSL1L, USF3, ZBTB37, HAPSTR1, KIAA2012, KIAA0825, POLR2J3, TPH2, ZC3H11D, UBN2, AP3B2, ANKLE1, TAS2R64P, SLC27A5, DDHD1, ZNF506, WFDC1, MTO1, KCNV1, EYS, KLF8, ZNF891, FAR2P2,
TRAPPC3L, SULT1C5P, APOL4, VNN3P, GOLGA2P11, DLEU1, ZNF791, RP11-203I2.2, NPAP1, STARD9, NIBAN3, GPR155, ZNF774, TMEM236, RASEF, RP5-1063M23.3, SLC35E3, UTS2B, WTIP, ATAD2B, L2HGDH, C12orf76, LRCH3, ODF2L, PARP15,
RP11-153M7.3, ZNF611, HLA-L, ACSM2B, EFCAB13, CATSPER2, PPP5D1P, CFLAR, RP11-453N18.1, C15orf40, XKR4, ZNF587, RGMA, TEX9, DPY19L2P2, ATP10B, SPDYE16, OPRM1, INTS6, FTO, COA1, RP11-386I23.1, AL136097.1, TCEANC2, POC1B,
ZNF233, KRABD5, GPATCH2L, CARINH, CFAP69, HOOK3, PHC3, EFCAB6, RPAP2, SLC71A3P, KYNU, ZNF439, MUC20, OR11A1, FAM241A, BAZ2B, ZDHHC15, LRRTM2, AC024560.3, AC073333.1, ZNF788P, XRCC2, OPHN1, NPIPB4, MAGI2,
SLC35A3, KMT2C, ASB4, CFL1P1, KIR3DX1, SMG1, ZBTB20, ZNF780A, POLR1HASP, SPDYE5, CLN5, ZNF621, DGKH, UBE3D, CCDC171, PUS7L, RDH16, HLA-DQA1, ADGRG2, ASB3, SFXN2, RBM12B, PGBD2, NOPCHAP1, ZFP14,
IYD, BLOC1S6, ZNF8, ZNF587B, GARNL3, MMS22L, ARID2, ZNF200, CHP2, SYT15, SHISA9, ZNF667, ZNF383, SCAND2P, SYNE2, ZNF264, LPP, ANKRD36BP2, TSHZ2, C4orf36, USP45, BRWD1, PTBP2, WHAMMP3, CCDC148,
FNTA, CD38, MKLN1, CSMD3, RP11-124L9.1, PATE4, N4BP2L2, RP11-1023L17.1, ZNF91, CTCFL, UGT1A1, RPS6KA5, EFCAB5, POLR2J2, DMAC2L, RP11-33B1.1, CCDC122, INSYN2A, SLC25A16, KCNJ13, RP11-504P24.3, AC092881.1, ZNF765, TBL1XR1, B3GAT1,
ZNF280D, MYORG, STK3, FAM221A, ORC4, POU2F1, ZEB2, ZNF283, MBD5, ALG11, NUDT16L2P, GTF2IP7, SBSPON, GPR18, SHC4, ZBTB25, MCF2L2, ATXN7, ZNF141, ARID1B, NEGR1, TIMM23B, NEDD4, FBXO24, ZNF480,
TTC7B, SMG1P3, REV3L, MYO9A, C2CD3, LCN15, ZBTB44, ZNF780B, MPV17L, PTEN, CA5B, TYW5, NUFIP2, GABPB2, PRRG4, CCDC83, AP4S1, SPDYE1, HTN1, CYSLTR1, ZNF714, ALG10B, SLC14A2, HMBOX1, RP11-848G14.5
